Organism: Homo sapiens
Source: CellMarker 2.0
Tissue: Soft tissue
Condition: normal

Marker genes (9):
- CD160 (CD160 molecule): experiment (PMID 31942077)
- KIR2DL1 (killer cell immunoglobulin like receptor, two Ig domains and long cytoplasmic tail 1): experiment (PMID 31942077)
- KIR2DL3 (killer cell immunoglobulin like receptor, two Ig domains and long cytoplasmic tail 3): experiment (PMID 31942077)
- KIR2DL4 (killer cell immunoglobulin like receptor, two Ig domains and long cytoplasmic tail 4): experiment (PMID 31942077)
- KIR3DL1 (killer cell immunoglobulin like receptor, three Ig domains and long cytoplasmic tail 1): experiment (PMID 31942077)
- KIR3DS1 (killer cell immunoglobulin like receptor, three Ig domains and short cytoplasmic tail 1): experiment (PMID 31942077)
- NCR1 (natural cytotoxicity triggering receptor 1): experiment (PMID 31942077)
- PTGDR (prostaglandin D2 receptor): experiment (PMID 31942077)
- SH2D1B (SH2 domain containing 1B): experiment (PMID 31942077)

Cell type: Natural killer cell, Soft tissue
Cell Ontology: CL:0000623
Papers: B cells are associated with survival and immunotherapy response in sarcoma. Nature 2020 (PMID 31942077)
